GO term: cellular response to caloric restriction
Species: Macaca mulatta
Database: Gene Ontology annotations
Description: Any process that results in a change in state or activity of a cell or an organism (in terms of movement, secretion, enzyme production, gene expression, etc.) as a result of a of caloric restriction, insufficient food energy intake.
Identifier: GO:0061433
Parent terms: is a cellular response to stress; is a response to caloric restriction
Aspect: biological process
Evidence codes: IEA electronic annotation

Genes annotated directly (1):
- SIRT2 (sirtuin 2): involved in, IEA
